autosomal dominant distal hereditary motor neuronopathy 3
Xenopus laevis, Alliance of Genome Resources disease annotations

An autosomal dominant distal hereditary motor neuronopathy that has material basis in heterozygous mutation in the gene encoding heat-shock 27-kD protein-1 (HSPB1) on chromosome 7q11.23.

Identifier: DOID:0111207
Synonyms: DHMN2B; distal hereditary motor neuronopathy, Harding type IIB; distal hereditary motor neuronopathy type 2B; distal hereditary motor neuropathy, Harding type IIB; distal hereditary motor neuropathy type 2B; distal hereditary motor neuropathy, type IIB
Parent terms: is a autosomal dominant distal hereditary motor neuronopathy
Evidence codes: IEA electronic annotation

Associated genes (2):
- hspb1.L (heat shock protein family B (small) member 1 L homeolog): implicated via orthology, IEA based on HSPB1 (Hsa)
- hspb1.S (heat shock protein family B (small) member 1 S homeolog): implicated via orthology, IEA based on HSPB1 (Hsa)
